negative regulation of mesenchymal cell apoptotic process
Sus scrofa, Gene Ontology annotations

Any process that stops, prevents or reduces the frequency, rate or extent of mesenchymal cell apoptotic process.

Identifier: GO:2001054
Parent terms: is a negative regulation of apoptotic process; is a regulation of mesenchymal cell apoptotic process
Regulates: negatively regulates mesenchymal cell apoptotic process
Aspect: biological process
Evidence codes: IEA electronic annotation

Genes annotated directly (1):
- POU3F4 (POU class 3 homeobox 4): involved in, IEA
